# poly-N-acetyllactosamine biosynthetic process

Organism: Gallus gallus
Source: Gene Ontology annotations
Aspect: biological process
Evidence codes: IBA biological aspect of ancestor; IEA electronic annotation

The chemical reactions and pathways resulting in the formation of poly-N-acetyllactosamine, a carbohydrate composed of N-acetyllactosamine repeats (Gal-beta-1,4-GlcNAc-beta-1,3)n.

Genes annotated directly (2):
- B3GNT3 (UDP-GlcNAc:betaGal beta-1,3-N-acetylglucosaminyltransferase 3): involved in, IBA; IEA
- B3GNT9 (UDP-GlcNAc:betaGal beta-1,3-N-acetylglucosaminyltransferase 9): involved in, IBA

Identifier: GO:0030311
Synonyms: poly-N-acetyllactosamine anabolism; poly-N-acetyllactosamine biosynthesis; poly-N-acetyllactosamine formation; poly-N-acetyllactosamine synthesis
Parent terms: is a aminoglycan biosynthetic process; is a poly-N-acetyllactosamine metabolic process
